# Main olfactory bulb, glomerular layer

Organism: Mus musculus (genes given as human orthologs)
Source: Harmonizome dataset Allen Brain Atlas Adult Mouse Brain Tissue Gene Expression Profiles
Set type: tissue
Association: gene-tissue associations by differential expression of gene across tissues
Measurement: gene expression by in situ hybridization

High expression (1042):
APOLD1 CDH4 FRZB CHML NRSN1 NAV1 LGR5 KIFC3 CDHR1 JAM2 ALX3 EOMES DYRK1B ADCY8 ADGRG1 CYP2J2 AKAP13 LRP4 CCL11 RHOBTB3 NPFFR2 SCYL2 CLDN5 GRIP2 LNPEP
PTN PIK3R1 DDX17 CCN2 NTN4 NMB FBLN2 SERPINE2 ANKRD34C FSTL5 ADAMTS9 TXNRD3 RALGAPA2 ANKDD1B SALL1 SLC27A1 ISLR PSME4 PYGO1 ATP1A2 CASP2 SALL3 HEY2 HES5 HEYL
LRRC55 KLF12 RASA4 EEPD1 CTBP2 TH TRA2A PRIMPOL INHBA FURIN LHFPL6 TNFRSF19 TMEM234 MACROH2A2 MMD2 RAB20 LRRC1 PPM1J GDPD4 SELENOP NRARP RAB3B C1QC OTOP2 ZNF775
SRGAP3 FILIP1L SDR42E1 RGCC GARIN2 CACNG7 FYB1 PEX16 GAREM1 TMEM266 AMZ1 FGF8 DEPTOR ZNF729 NXPH1 STOM FAM184A OR10W1 GPSM1 PRIM1 CIMAP1C TLE2 ABCA1 GJA1 KDM5C
LRCH2 NPY PCBP3 AGBL5 SQOR IGFBP5 CNTROB ASIC1 MAP3K1 FOXF2 PPP3CC RTL6 INPP5J OR1Q1 HOMER2 LHFPL3 AMIGO1 CEP57L1 ADIPOQ WNT7A JARID2 TREM2 FAM135A CAND2 TSPAN15
SCN10A STRBP FAM20C PRSS23 MBOAT2 ABAT INSYN2A UBA7 MTOR PCDH10 MFSD11 LCAT VSIG2 ROM1 SPARCL1 TM6SF1 PLIN2 MRGPRG ZBTB38 PPFIBP1 ITGAV CACNG5 GCNT1 SEBOX IQSEC3
TTC28 ZEB2 PTX4 FGD1 PPIC CALHM6 FAF2 AZGP1 SS18 OMP ZNF462 NRTN CERS6 EVI5 PLEKHA5 TNIP3 COL9A2 KMO MITF OPHN1 CNIH4 PACSIN2 ITGA7 HOXC12 XPNPEP1
PTPN9 TMEM168 PDE4DIP OR4D6 ISY1-RAB43 MYORG FRS2 DISP3 MLST8 LEMD2 TTPAL PTPN13 KCND3 CLCN1 LAMA3 TMEM132D COL5A3 OXSM ZDHHC18 COL24A1 ABL2 CACNA1D TICAM2 BICRA CNN3
CHST15 PLA2G4B INTS6L TMEM229A THBS2 TRMT9B ZNF598 ZNF385A SP8 SCUBE1 LANCL3 MYOD1 TCERG1L CDC42SE1 CCDC88A PLEKHA1 LRRC14B GUCY1A1 CSDC2 KANK3 NTRK2 PEX11A ITM2A LGR6 TSPAN4
APOOL RGSL1 SHANK2 SSB ANKRD60 CLPS COL6A1 KIRREL3 RSPO3 TP53INP2 SEMA6C ZNF385B ZNF865 DPP3 SEC24C FAM171B TRH CEBPE KIAA0513 GALNTL6 DLX2 PPP1R3C PRSS36 STXBP3 LAMC1
TNPO1 PDE1C PAX6 PITPNM3 ZNF608 C1QA HAUS5 PLP2 SPMIP10 APC EPOR VTN YPEL2 WBP1 KIF26B PTPRO PFKFB2 LY6G5C DNAJC11 IPO13 ITGA6 PSMB11 ASIC4 RNF181 MBD2
SORCS2 SYNPR OGFOD2 FAT3 SCGN DNMT3L PLPPR5 DCLK2 FMN2 SON CPA6 SOS2 ZMYM4 ZMAT5 HYCC1 UNK CXCR4 DACT1 CDT1 VHL LYPLA1 LUC7L2 TNN PCK1 XRCC3
GRIK3 SYAP1 PKNOX1 MPEG1 ART1 SOX4 TRPM5 ANKRD52 MEIS2 RASA2 SIPA1L1 SNAPC4 CLK4 DOLPP1 GJD2 USP6NL SYT10 VEGFA BMF FOSB GJD4 SASH1 RAF1 PACSIN3 RRAGD
TMOD1 SSC5D NET1 SPHK2 FLVCR2 NRIP3 SPMAP2L AMPD2 GRIA4 MCOLN3 HDAC5 EPC1 GNG4 GNAI3 DERL3 TNRC18 C18orf54 PCDHGA11 AKAP8L BSDC1 SCAMP2 PHF2 CLVS1 CXADR ROBO4
TMEM106B ANKRD45 PCDHB15 XRCC1 PLCXD2 CCSER1 NDNF EPAS1 SLC35D4 CIZ1 MXD3 MANSC4 ATF5 CNTNAP4 DNMT1 KCNAB3 CDKN1A TJP1 TAS2R40 CLN6 ABCD3 CHMP2B SMARCD1 HCN4 BBC3
CARNMT1 TREML1 GRIP1 EOGT PRDX6 SOX30 APOA1 CABP5 ISX ZDHHC13 TSHZ1 CHST11 KIF2A GSE1 ANO4 DHX40 CDKN1B WNT6 ZNF14 CSN2 P2RY12 PNRC2 SMOC1 ZHX2 TMOD3
ADHFE1 VSIG8 ZBTB7C KCNJ10 NFKBIL1 FKBP15 SESTD1 HADH RBM34 FIRRM NCOR2 NHERF1 HTRA1 NPVF CSNK2A1 ATG9B TBX6 RASA3 DENND2B SERINC5 TIMP2 CXCR1 RAB37 RSBN1 POLB
ATP8B2 ZNF664 DSCAML1 CLIC1 ELL3 BEST2 DTX3 SLC25A21 MMP25 RNF183 CLDN7 PKN2 RBM5 KDM6B CCR3 SCNM1 AEBP1 DGKE GMNC STOX2 NPR1 SLC20A1 MGME1 CD2AP PDX1
SGPL1 CTDSP1 PRDM14 CTSV CDCA8 PEX5 NAB1 PLA2G4E ZNF12 INPPL1 LEO1 CNTFR CNOT9 TBX3 ADORA2B FAM124A TBX2 SLC46A3 SH3BP4 TMEM100 WWP1 IL1RAPL1 KNG1 C11orf65 SLC22A25
PDSS1 CD2 PICK1 PNISR TXLNB TAF3 IGF1 DIO2 RAB11FIP3 UBASH3A RBM20 ITGB1 FAM234B ARVCF TMCO6 IQCK NCF2 BNIP5 AJAP1 MED26 PRR23A SEMA3C AMELY OSR2 FMOD
ZNRF1 MMS19 IFIT2 WRAP53 PURG KCTD21 URM1 EPB41L2 GPHN SEMA6A CDCP1 SRSF2 ILK SNX24 SEMA3F ZBTB7B MUC15 SYDE1 DLX1 RIPOR1 EML5 ZFP36L2 BGN FRYL TRDN
PAG1 ARHGEF12 LY86 ACO1 EHD2 ABHD4 HMGN1 EYA3 PPP4R1 NFXL1 S100A5 RAPGEF3 ALK WNK4 TSACC SMAD1 JUP ID3 PCDHGA12 B4GALNT2 FHIP2A TFE3 PTGS2 SLC4A4 CPNE4
ACSBG1 SLC1A3 CTDSPL TGFBR2 NAB2 CTSS SPOP FRMD6 CELSR3 KDM5B PPM1E OR52J3 PIK3IP1 GYPC NRROS PGM2 PRSS27 PLCG1 ZNF518B PWP1 SHB PDE5A KLF3 RASA1 ROBO2
MBD4 KCNB2 PHF7 OXSR1 DCHS1 KMT2C GRHL2 CDIN1 CHD3 CD68 ACVR2B CDK2AP2 DNAL4 TMTC1 CNOT3 DLGAP4 SLC67A2 FKBP5 SLC25A35 RRH LACC1 MVP SEMA3E PLAT CARMIL1
GAPT STARD5 SLC35A1 ABL1 METAP1D COMMD7 CCDC171 SLC30A10 RAB3GAP2 DCX RAB12 KCNF1 TP53BP2 CS GMEB1 TMEM35A CAPN6 CYCS PCDHGC4 DMRTC2 RHBDL3 EVX1 VWA1 RNF215 FCGR2A
CCDC80 TLCD3B LMCD1 CTLA4 CSF2RA TBC1D23 TNFAIP8 SP2 ALG8 PCDH20 SSC4D MAP4K1 SP3 SH3RF1 ADAMTS19 NAV2 TARDBP C1QTNF9B SPRY4 PHF6 PALM3 CDHR5 WLS MARVELD1 HNRNPH1
ZSCAN12 EPYC ZKSCAN5 DAPP1 PYGM AQR RCOR2 GRM1 ESM1 PLA2G2E BRF1 RAP1GAP2 MARCHF4 ZNF780A SLC6A11 NFATC1 PMEPA1 FZD5 RAB11FIP4 PTEN SEMA3G PM20D1 ZNF516 ANXA6 SMARCC2
CHERP VASN PRSS57 FST NWD1 DNER NUP107 GLDC TM9SF4 CD79A HMGXB4 SNX20 SLC30A2 TIAM2 PDIA3 KITLG CDK5RAP1 NEIL1 COMMD3 PRXL2A PREP PPT2 IL10RB CDK11A BCAR3
CEP120 ATP1A4 PBX3 LRP12 HOXA7 CRHR1 ARRB1 CCDC33 AQP7 PATL1 CD63 MYF5 TGFBR3 CCR6 RAMP2 CYP11A1 WIZ LDB1 ST6GALNAC3 CHST14 PLEKHO1 SARM1 PIK3R6 XPO5 EGLN3
MPP2 KPNA7 CSNK1A1 CDC37 TEAD4 ANKRD23 CNOT4 PROK2 FN1 ASPDH ZNF804A GRXCR2 HTRA3 BPTF TGIF2 TMEM176B OR13A1 RNF223 PLA2G2D CLEC4D MAP6D1 SYK MAP3K21 NR4A1 RETN
TASOR PROKR2 BICC1 SLC25A10 SPATA20 MYBPC1 RAP1B DNAJC4 CD300A ZFYVE1 DOCK10 FADS1 SRSF9 CNRIP1 C1orf198 SERPINB12 ZFP41 TMED6 MED9 LAPTM4B TAF6 DECR1 ZNF770 KCNK5 FBXL19
SLC2A1 UTP25 SEC14L1 CYB5D2 SLC25A18 IGLON5 FOSL1 RPA3 CRAMP1 RYR1 CEP63 PUM2 UBN2 NPAS4 PCDHGA8 CASTOR2 FGF12 UBR3 OPRD1 ZNF839 FADS2 RELN TBC1D22B ACKR5 CXCL10
CHD1 HCN3 PSORS1C2 PRKG2 GSTCD PRDM16 HOXD12 DVL2 ABHD13 TSC22D1 CYYR1 OSR1 MAVS MAGEA10 ZNF202 RPRD1B TOP1 TULP3 PDGFB FOS HEG1 P3H2 BRD10 TRIM17 NUP98
HYAL4 PFKFB4 CRYBG3 ADAM32 CALB2 RPL13 ZNF3 CHST4 BPIFB4 TAFA3 GLB1L3 PADI3 CNTN5 NUP54 IL25 DDO ADGRF4 AIG1 PIGN FBXO22 AZIN1 GSAP SREBF1 TKT FABP12
OSBP MED13 CXCL14 SLC7A2 GSTM5 BAG4 TIPE2 SNTB1 SAG GORASP1 DBX2 PEX26 TXN2 HOXC13 RPP25L IMPDH1 MXD4 VSIG4 COMMD1 ITGAM QTGAL PID1 RPS6KB2 PSIP1 GARIN5B
ARHGEF11 OSGIN1 ZBTB12 SEMA3D GARIN5A TMEM109 ZC3H4 PRUNE2 PHYH PLSCR4 ARHGEF1 GUF1 BID KCNA4 LTC4S POGK LGALS3BP PER2 ZBTB14 CARD6 SOST PTPRZ1 SLC16A8 NEUROD2 PLEKHM3
C1orf159 SLC25A45 LIX1 GCM2 CDC42SE2 PENK AUNIP NHERF4 IDO2 LOC102288414 THSD7B UBE2D1 IGFBP2 PCDHGA9 GDPD3 MEIS3 BAZ2A ACKR2 HDAC9 BTG1 CCDC181 FSTL4 TLN1 KLHL38 NOTCH2
BRWD3 PRRX1 SLC25A19 PLEKHH2 OR11A1 ASIC3 STXBP6 RAI2 PISD CITED2 PHF3 CBLL1 ITFG2 ARAP2 TTLL1 HDDC3 DENND5B FYN SLAMF7 AGO2 DUSP2 NXNL2 MORC1 GRB2 PRRC2C
PRRG2 PRR14 MYBL2 PIK3R3 HIVEP2 TSPAN9 TAB1 BARHL2 LGR4 PARP10 COLEC12 DDIT3 TMEM169 PLA2G3 OTOP1 SFPQ AFAP1 CCNT2 GREM1 SAPCD2 SUZ12 IBTK MIER3 ADAMTS6 ESYT2
ANO9 PAN3 CYP24A1 HEXB OR4Q3 SHISA9 MCL1 MFSD2A FOXC1 COL5A2 PCGF2 ZBTB45 RFX3 NCOA2 EXOC3L2 UQCRC1 ILF3 CHRNA9 EVA1C C20orf141 HSD17B14 TMEM184B ACAP1 PIM1 SLC6A1
RASAL3 ARL14 CCNA1 CD3G PLEKHA2 FBXL14 CD37 ETFDH RAD51D KDM3A STKLD1 ADAM10 RADIL LGALS9B WHRN CDH20 RIN2 E2F2 SAXO2 ADGRB1 HIP1 HPGDS CCL25 EQTN IBSP
SULT1C3 ADRB2 RAPGEFL1 KLHL22 FSCN3 SPIDR CNPY1 ACVR1 LRRC2 ZCCHC8 CDH12 MORC2 FAM162B PRCC ERC2 SLX9 ANTXRL

Low expression (552):
NRF1, SUMO3, AGRN, AGTPBP1, SSTR1, FBXL18, CEACAM1, HTR1B, ACTR3, KDELR2, RGS18, SLC30A7, PRPF4, PRKCA, FAM135B, SMPDL3B, ANKRD44, SLC71A1, TACR1, SAMD11, SLC39A11, SLC6A18, TAAR9, FRMD5, PTPRCAP,
PGLYRP1, GPRIN3, KPNA3, GPR176, CERS3, APBB1IP, KAZN, MAP4K2, CER1, ZCWPW2, SMIM5, EPPK1, TDRP, DVL1, GTF2H4, DNAJC25, RAB9B, AKIRIN1, TBATA, TRAIP, AKAP6, MAP3K5, RPL26, TFR2, RLN3,
C14orf39, NOP56, MAP2K3, BST1, ELK1, QTRT2, TMED1, CDH7, TEKT4, GOSR1, ROCK2, TOX, MMAA, PDCD6IP, POT1, ATPSCKMT, SSBP3, ZNF616, EDF1, PHYHIP, CLEC4M, DRC2, SRP54, HPCA, EML1,
ALG6, ECEL1, AFF3, CFAP43, CYP8B1, LHX1, EPHB6, RPH3A, PANK4, CUTC, RFTN2, PSMB1, TRIM3, LAMP3, SIRAL2, SSR1, TAF1A, SDR39U1, CDC5L, OGFOD1, SLC17A4, INTS3, EPHB2, LRRCC1, MAP3K8,
UNC5A, RPS4Y1, RNASEH2C, TEKT3, CYS1, MRPL22, PTPMT1, DHRS1, GDPD2, TAPT1, PPID, TIMM8B, GSKIP, CNN1, GMPPA, SGTB, PNMA5, USP25, KREMEN2, ADGRG6, TEKTL1, CORIN, EPHA4, PEMT, ANLN,
SULF1, TAF9, MAPK9, CHP1, CFAP70, BEND6, KLHDC10, MIB2, BIVM, LYPD6, LPL, ARMC6, PTPN5, POLR2F, TSPAN7, LTN1, DOP1B, RAB6B, GJD3, ELOVL7, SIAE, CHP2, ADGRL3, RTP4, KHDRBS3,
ENDOD1, NR1H4, ADAM9, APOBR, BATF, EPHA8, DDX42, VPS41, FAM110C, TNC, NIT2, CPT1C, SLC35H1, TMEFF1, HERC2, KATNA1, PHAF1, CAMK1G, CHRNA4, LGALS1, RAMP3, INIP, NDUFA12, TNK2, G3BP2,
ECE2, FAM120B, ATP8A2, AGPAT2, MEGF8, NGFR, ACKR3, WSB2, MYBL1, ME1, CHST3, UBFD1, RPS20, TESMIN, ATP5IF1, BCAM, IGFALS, RNF128, ATMIN, NDFIP2, C1orf216, ZNF524, GUK1, CRB2, COLEC11,
SLK, RRAGB, KLHL26, CFAP52, RPS24, SRPK3, VCAM1, NCAPH2, CHRD, APMAP, HSH2D, MIA, PDCL3, NCKIPSD, SLC24A1, CD99L2, DPYSL4, FNDC4, CFAP20, MPHOSPH6, ZDHHC1, MPC2, EIF4G3, ZDBF2, PTTG1,
HTR2C, CFL2, RP9, MARCHF5, DCAF6, SLITRK6, NEUROD6, E2F3, IFT22, SUPT3H, IL10RA, SEPTIN7, SECISBP2, PAQR7, CYFIP2, PON3, MRPL20, CHRNA1, C18ORF21, USP20, GALNT9, TRIM59, CEP57, SEMA4F, SNRNP25,
ADAM15, CAMKK1, DOC2A, RANBP1, RCHY1, ATIC, IL12A, POC1B, ARRDC3, PKHD1, GRK5, USP14, ATP12A, TRAPPC6B, SRI, SEMA4D, TBL3, SULT4A1, RTL8B, RHBDD2, CCDC136, SNAP23, RGS2, NAE1, PDK3,
MCAM, WNT9A, SPINT1, WASHC3, BIN1, KCNJ13, S100G, MCAT, PPP3R1, LRPPRC, ACY1, KIAA1549L, MAGEL2, TELO2, SEPTIN10, ENGASE, NCKAP1, MTF2, DGCR2, ITFG1, RBSN, PHKG2, NPAS1, STAT5A, CEP250,
SEM1, MRPL48, SLIT2, KLHL21, DAD1, EPHA7, TERF2IP, AP3M1, RRAGC, EI24, ANGPT4, STIM1, TAS1R1, AKR1E2, CYRIB, AFP, PGM2L1, GMFB, RBMS3, UBXN10, CRYZL1, CTRB2, NUDCD3, TMEM72, CHID1,
JAG1, NSG1, LOC101928761, GABBR2, HMX3, THBS3, KLF6, AKT3, MAPK8IP1, MSMO1, RETSAT, ALDH18A1, UGT3A1, TPH1, DIPK1A, GDF5, WNK2, NIPA1, SSH3, ENTR1, TOMM34, RNF170, CECR2, ADAMTS3, FECH,
CTTN, COPRS, KCNS3, SMARCA2, PKIB, BLOC1S6, SLC30A5, TRIM32, ARL1, NCALD, LPCAT4, PRXL2B, BMPER, CMTM4, FAM47A, WWC1, SST, DSG2, ANK3, RNF130, COX16, NDUFS8, ACSL1, LSS, TMPRSS15,
PEAK1, C1orf162, CDH8, SUPT6H, DNAJA3, MAEA, SLC35A4, ZZZ3, BAG2, SPATA2, SCN4B, TTC19, EFNA1, GSPT2, ATPAF2, GSK3B, AP1S1, CSNK1G2, CEACAM20, ALCAM, HIF1A, TMEM54, ST3GAL5, DUSP4, MRM2,
ATG4B, MAP3K6, GSS, RNF112, AURKA, NYAP1, HSPBP1, AP2M1, PPWD1, ZC3H14, RGS16, PTPN18, SMAP2, CDKL1, PANX2, FES, ARMCX1, GLYAT, TFPT, FADS3, COX14, MPDZ, PSEN1, FAM111A, USP33,
STK17B, FLOT2, HUS1B, NEU4, AP1M2, MIA2, KIFC2, MMUT, PTGES3, NME2, FAAP100, COG7, EPHA6, IGFBP3, GJB3, PSMB7, RGN, G6PC3, PCDHAC2, LRRC75B, GNAO1, CCL4, COLGALT1, CREBL2, TOR1AIP2,
KNDC1, SPOCK1, NDUFV2, GREM2, WNT10B, ARPC5, ASH1L, CTPS1, BDH2, RUVBL1, DNM1L, RAB4A, OSBPL10, RPL27A, ITGB6, CRACR2A, SUPT16H, MAP3K12, NFX1, HOXD10, PRDX2, ZZEF1, BPHL, OPRL1, ATAD3A,
NRL, TTC27, PYCR2, TMEM63C, HSPD1, CACNA1B, FARSB, CDK1, SNX12, ARHGEF25, PROM1, CPB1, SLC17A8, BCAP31, MYCBP2, ELF4, EPHB4, SPAG5, RPS6, PLSCR3, CAPRIN2, PALS1, ATP5MC1, POLE3, DRG2,
NOL6, GAS2, TMC6, SNAP47, PMVK, NOP58, BAX, ISCA1, TPGS2, PTPN23, XPO7, RARRES1, RAB24, TCEA2, CD274, NEFL, SUMO1, GBX2, MYO5A, PLXNB3, SMPD4, PDP1, LEPROTL1, CUL4A, KLHL11,
SIPA1L3, LOXL4, DKK2, KAT14, MYO15A, ADNP2, ABCA3, MRPL37, PRAF2, IPO4, PYCR3, GNE, MDH1B, COPS8, ERAL1, GPR19, PYROXD2, ATG16L2, BIRC2, NMNAT2, LTA4H, ATP6V0E2, NINJ1, NDUFA2, DUSP26,
C9orf85, GALR1
